Organism: Mus musculus
Source: Gene Ontology annotations
Aspect: biological process
Evidence codes: IMP mutant phenotype

Genes annotated directly (1):
- Cyp2j5 (cytochrome P450, family 2, subfamily j, polypeptide 5): acts upstream of or within, IMP PMID:18716027

GO term: positive regulation of estrogen secretion
Any process that activates or increases the frequency, rate or extent of estrogen secretion.
Identifier: GO:2000863
Parent terms: is a positive regulation of steroid hormone secretion; is a regulation of estrogen secretion
Regulates: positively regulates estrogen secretion
